Gene list: Bone Diseases, Metabolic
Species: Homo sapiens
Database: Harmonizome dataset HuGE Navigator Gene-Phenotype Associations
Set type: phenotype
Association: gene-phenotype associations by automated GWAS curation
Measurement: genetic association by text-mining

Genes (40):
APOE BGLAP BMP4 BRCA1 BRCA2 CALCR CCL2 CCR2 CIITA CLEC10A COL1A1 CYP1A1 ESR1 ESR2 FSHR GBA1 GHR GNAS GSTP1 IFNG IGF1 IL1A IL1B IL1RN IL6
LDLR LRP5 LTA MTHFR PON1 PPARG SLC6A4 TGFB1 TLR2 TLR4 TNF TNFRSF11A TNFRSF11B TNFSF11 VDR
